Organism: Caenorhabditis elegans
Source: Gene Ontology annotations
Aspect: molecular function
Evidence codes: IBA biological aspect of ancestor; IEA electronic annotation

Genes annotated directly (2):
- hhat-1 (Protein-cysteine N-palmitoyltransferase HHAT): enables, IBA
- hhat-2 (Homolog of Hedgehog AcylTransferase): enables, IBA

Genes annotated directly: enables, IEA (15):
dhhc-1, dhhc-10, dhhc-11, dhhc-12, dhhc-13, dhhc-14, dhhc-2, dhhc-3, dhhc-4, dhhc-6, dhhc-7, dhhc-8, dhhc-9, spe-10, spe-21

Further genes annotated to more specific terms (12):
sptl-1 ykt-6 W03F9.4 cpt-5 sptl-2 cpt-3 cpt-2 F33A8.4 cpt-4 sptl-3 cpt-6 cpt-1

GO term: palmitoyltransferase activity
Catalysis of the transfer of a palmitoyl (CH3-[CH2]14-CO-) group to an acceptor molecule.
Identifier: GO:0016409
Parent terms: is a acyltransferase activity, transferring groups other than amino-acyl groups
Child terms with annotated genes: O-palmitoyltransferase activity (7); C-palmitoyltransferase activity (3); protein-cysteine S-palmitoyltransferase activity (17)
